# ZNF709 (zinc finger protein 709)

Organism: Homo sapiens
Source: ChEA3 tissue library, hematopoietic
Content: genes co-expressed with the factor in samples of this tissue

Co-expressed genes (300):
MIA-RAB4B, SH3GL1P2, DMRTC1, RP11-578F21.2, IGKV2D-14, CTB-70D19.1, VN1R93P, C1QTNF8, GTF2IP6, DMRTC1B, OTP, SETP21, YPEL5P2, GTF2IP2, NXF5, NIPA1, DDX18P5, RPS16P5, FAM25A, RP5-882O7.1, RP11-631M21.7, NPM1P26, RP11-397P13.7, ZNF493, ANKRD10,
SMCO2, GDI2P2, RP11-149F8.3, KCTD6, LBHD1, RP13-580B18.2, RBM45, EGF, LCAT, TATDN2P1, CDRT15P10, RP11-813P10.2, RP11-403N16.5, GTF2IP22, PGAM3P, ORC4, BP-2171C21.4, IGKV2-23, TPTE2P1, CXorf58, SLC33A1, CH507-216K13.1, OR2AQ1P, TPD52, UBE2V1P10,
ELF2, RP11-385M4.3, CHST15, FAM25EP, CYP2R1, GNAI3, TMEM62, BLZF1, QRSL1, RP11-528A10.2, EXOG, OR2AK2, OR6C71P, HESX1, RP11-91K8.2, PARP11, CDRT15P14, MIA, POLR1E, RP11-208G20.3, TMED5, MIDEAS, NMRK1, RP11-374M1.11, RP11-310A13.2,
PCYT1A, BCORP1, SETP10, CETN4P, CLEC2D, RP11-406A20.5, VCPKMT, CEACAMP9, DHTKD1, UTRN, MYL3, AC069213.4, MRPL35P3, RP11-379K17.2, NPPA, SLC38A4, JAK3, SHLD2P3, COG5, TVP23BP1, TARS2, POTEA, RP11-599J14.2, SPIRE1, SERPINI2,
RP11-803B1.2, RP11-49I11.3, RP11-161H23.10, SDHCP3, RP5-891H21.5, MTCO3P42, RGPD5, SAP18P3, ZNF518B, ANO10, B3GAT3P1, RP11-544M22.3, GTF2IP3, RP4-717I23.2, DSG2, ENTPD3, AC005730.2, MTA3, RP5-1022E24.6, RAET1G, RP11-43F13.1, GRM4, RP11-702H23.2, TRIM68, MTMR8,
TBXA2R, DMTF1, AP5M1, RP1-164L12.1, RPL31P58, RPL5P10, RP11-466G12.3, INTS6, FBLN7, MICAL3, RP11-187C18.4, DDX56, CGA, GRM5, FSTL4, ALG1L7P, RP11-974F13.1, YWHAQP5, PTK2, RP11-571F15.3, PIGR, ESYT3, RP11-179H18.5, CFI, SNRPGP5,
MAS1, BTF3L4, RP11-568J23.7, CHRDL1, ZNF619, FER1L4, KBTBD4, COX6CP14, HMGN1P2, ABCF2P2, ACTL11P, ELP5, CYP17A1, RP11-94P14.1, ZNF778, B4GAT1, SMAD1, AP000705.8, RP11-253I19.4, TRAPPC2B, AC007387.2, DOCK5, LEP, SIGLEC21P, E2F5,
SYNJ2BP, SEC14L6, ZNF587, TRIM32, SDSL, RP11-567O18.1, LRRC8B, CTC-260E6.2, REV3L, SERPINI1, C1DP5, WI2-89927D4.1, RP11-793I11.1, SNRK, ZNF93, DUSP22, CTC-463N11.1, ERN2, KRT15, FAM110B, CCDC27, EPN3, LUC7L3, C2CD2L, BEND5,
ZNF154, MAP3K10, RP11-726G1.1, PCMTD2, PZP, RP11-552F3.12, NPTXR, EFHC1, TMPRSS3, TTPA, LAMB4, DACH2, SPRTN, FAM3A, GRK5, EXOSC7, ZNF83, PRR13P2, TMEM196, EEF1A1P13, OR51F2, AP000347.4, TTC16, RHPN2, PEBP1P3,
PRODH, GCKR, TTLL10, FGD5P1, TM4SF1, FMO7P, CYLC2, CX3CL1, KIF27, CCNJL, RP11-533F5.2, RP11-817O13.1, ZNF213, RP11-475I24.9, RP11-75L1.2, MTND4P25, DMBT1L1, NDE1P2, IGHVII-28-2, KCNJ5, ARHGDIB, GTF2IP7, RP11-123C21.1, TMEM80, ZBTB21,
ECT2, LRRTM2, TFAP4, ADAMTS7P4, HNRNPH2, CORO2B, ATP10D, ARHGAP42P5, IL6ST, SORBS2, CSMD3, PIPSL, FLAD1, GSDMB, ASB18, CALCRL, RP11-539G18.1, RP11-466F5.6, ZNF701, PPP1CB, RPL5P30, TOR1AIP2, WDR54, SP140L, DNAJC19P1,
GAPDHP62, MIER1, PEX16, LRRC75A, ACBD7, SENP5, TRMT10B, TCF23, RLIMP1, RP11-927P21.7, PPP3CA, DNAJC7, CCDC38, MCTP1, HNRNPH1, TMEM115, GGT6, ZNF521, KCNK3, C1QTNF2, OR8S1, SPAST, RP11-691N7.6, MPPED2, TUBB8P10
